Organism: Homo sapiens
Source: ChEA3 tissue library, circulatory
Content: genes co-expressed with the factor in samples of this tissue

Co-expressed genes (300):
SWSAP1, TIMM44, YTHDF1, MTA2, AARSD1, EIF5AP2, KMT5A, CFAP157, FUT2BP, CIAO3, RNF19B, ARPC4, PRMT6, GABBR2, RP1-190J20.2, EIF5A, SPATA2, TOMM22, TBXA2R, AC019109.1, BAP1, ZDHHC8BP, UBXN6, NKX3-1, RAB36,
FXN, UNGP1, NUTF2, CNOT9, OLA1P2, GTF3C5, WNT3, FANCF, RSPH10B, RSPH10B2, MOCS3, TAT, BICDL2, BCL10, H4C15, RP11-451G4.2, NOG, TCTN2, TTLL2, UBTFL9, TUBA5P, ABC13-47656900H15.1, XTBD1, RP11-339B9.1, PNPLA1,
DCAKD, WDR36, SCAND3, ANKRD36BP1, ZNF414, NCR1, SLC60A2P1, RP1-296G17.3, USP27X, GRM3, BOLA2P2, PPM1N, SIX3, EEF1A1P31, AC006509.7, RAB8A, RP11-354K4.1, DCD, TCAM1P, LINC03042, MIX23, TIMM22, APOOL, HMGN2P17, RIPPLY3,
GBP1P1, UPK3BL1, ZC3HAV1, GJD2, SLC25A48, TRMT10A, VSIG10, CDHR4, OR7E162P, CPB1, DNAJA2, C19orf67, ARID3A, PEDS1, RPS13P2, ADH6, RP13-93L13.2, RPS3AP46, MYO3B, ARX, AMER3, RP5-928E24.4, DHX57, TTC39C, RPL23AP87,
AC013474.4, LRTM1, RP11-365F18.3, NEK8, TMEM69, OR9Q1, POLD3, LYPD4, MIXL1, SLITRK2, CRB1, LLNLF-187D8.1, CNOT7, CREG2, Z97634.3, POLR2D, CCNI2, DSTNP2, AC091493.1, RP11-209M4.1, PRRT2, ZNF317, COX10, ARF6, CTD-2369P2.10,
FANCD2, HNF4A, CTC-543D15.1, MEMO1, RP11-34P1.1, CTB-159G17.3, HNRNPL, ZNF688, GRIN2A, ASIC2, TBX6, KIF3B, ZNF2, IFNL3P1, RP11-113I24.1, FAM124A, BMP3, RP11-154D6.2, DMWD, ZNF99, IQCN, COX16, ATG16L1, CCT6B, SYT12,
RND1, RP11-492D6.3, KLHDC7A, ITPRIPL1, DFFB, AC073055.2, HTATSF1P1, BTN3A2, KCNG4, CTSW, POU2F3, AC025335.1, GGT6, KB-1980E6.2, CACNA1E, GSTZ1, FAM110D, PLD5, PCNX2, ELAVL3, SLC26A4, PDGFA, CNEP1R1, UBE2G1, CPHL1P,
RP11-629F19.1, EIF5AL1, AC013470.8, LIN52, UBTFL11, AC083899.1, GCM1, PCDHA5, AC004386.4, ZNF114, PNPO, ZNF280B, CIROZ, KAT7, LRRC4C, INPP5F, APOBEC3F, RP11-401N16.2, RNF215, WDR55, RP11-15G8.1, ACTB, IAPP, NMD3, CCNB3P1,
HOMEZ, TBR1, DDX52, AZU1, HOMER2, FAR2P1, METTL2A, AMMECR1L, ADD2, MAX, PDZD7, SLC7A9, COPS7B, SLC17A8, GDNF, KCNH6, POLR1A, ARHGEF26, MTND4P30, KLHL34, DPP6, TOX4, GATAD2A, GRPEL2, IGHVII-20-3,
PPIL6, GABRG3, ZNF285, SCYL3, RND2, OPRK1, DCLRE1C, FFAR2, TCF24, SCUBE1, EPHX4, CELF5, IGHMBP2, CNN2, G6PC2, SLC35F1, LYPD5, IQCK, CNDP1, TTC22, LYSMD1, TDRD12, PAK1IP1, RIC8B, OR51E2,
OSBPL6, AC069542.1, DLX6, RP11-613H2.2, FOXD2, SLC3A1, ADAM29, AC005086.2, SENP7, RAD52, AICDA, FAM76A, NUFIP1P1, PPIE, NR6A1, ARHGAP44, AFMID, LSM5, SYT14, METTL16, CICP27, LDLRAD1, COA6, RP11-791G16.2, AGMAT,
STK31, MARCHF6, PER2, TUSC1, TAPBP, GEMIN6, PGBD5, SHISA2, PCDHB1, HDHD3, TRIML2, KLHL35, LCMT2, ABC7-42418200C9.1, SLC29A4, KIF5A, FAM234B, RP11-480I12.9, AARS1P1, ABC12-47043100G14.2, ABHD17AP7, AC003958.6, AC004062.2, AC004866.1, AC005040.3

Transcription factor: ZNF202 (zinc finger protein 202)
